Organism: Rattus norvegicus
Source: Gene Ontology annotations
Aspect: biological process
Evidence codes: IBA biological aspect of ancestor

Genes annotated directly (1):
- Mvb12a (multivesicular body subunit 12A): involved in, IBA

GO term: virus maturation
The refolding and structural rearrangements of virion parts to transition from the intermediate virion to the more mature virion. Maturation usually involves proteolysis events and changes in the folding of the virion proteins. Can occur inside the host cell or after release.
Identifier: GO:0019075
Synonyms: viral maturation
Parent terms: is a viral process; part of viral life cycle
